Factor: insv (insensitive)
Species: Drosophila melanogaster
Database: GTRD 18.06
Method: at least one ChIP-seq meta-cluster of the factor in the promoter, -1000 to +100 bp from the transcription start site

Bound genes (51):
- AlaRS-m (Alanyl-tRNA synthetase, mitochondrial)
- CG10512 (uncharacterized protein)
- CG11882 (uncharacterized protein)
- CG14435 (uncharacterized protein)
- CG18343 (uncharacterized protein)
- CG4593 (uncharacterized protein)
- CG5805 (uncharacterized protein)
- CG8128 (uncharacterized protein)
- CG8249 (uncharacterized protein)
- Ciao1 (Ciao1)
- cib (ciboulot)
- dlg1 (discs large 1)
- Dys (Dystrophin)
- e(r) (enhancer of rudimentary)
- eIF2Bbeta (eukaryotic translation initiation factor 2B subunit beta)
- eIF2Bepsilon (eukaryotic translation initiation factor 2B subunit epsilon)
- Ets96B (Ets96B)
- FBgn0028336
- Fitm (Fat storage inducing transmembrane protein)
- Gprk2 (G protein-coupled receptor kinase 2)
- Hacd2 (3-hydroxyacyl-CoA dehydratase 2)
- ham (hamlet)
- HPS1 (Hermansky-Pudlak Syndrome 1)
- Lnpk (Lunapark)
- Lst8 (Lst8)
- mldr (mulder)
- nan (nanchung)
- ND-18 (NADH dehydrogenase (ubiquinone) 18 kDa subunit)
- ND-ASHI (NADH dehydrogenase (ubiquinone) ASHI subunit)
- nuf (nuclear fallout)
- Ocrl (Oculocerebrorenal syndrome of Lowe)
- pcm (pacman)
- pdm2 (POU domain protein 2)
- Pglym78 (Phosphoglyceromutase 78)
- PNPase (Polynucleotide phosphorylase)
- Polr3A (RNA polymerase III subunit A)
- PpV (Protein phosphatase V)
- Prosap (prosap)
- qkr54B (quaking related 54B)
- rdgA (retinal degeneration A)
- rgr (regular)
- Rpt4 (Regulatory particle triple-A ATPase 4)
- Scsalpha2 (Succinyl-coenzyme A synthetase alpha subunit 2)
- sens-2 (senseless-2)
- Slu7 (Slu7)
- snoRNA:Or-aca4 (ncRNA)
- Tes (Testin)
- Tmf (TATA element modulatory factor)
- tun (tungus)
- Uba1 (Ubiquitin activating enzyme 1)
- Ugalt (UDP-galactose transporter)
